# abnormal Sertoli cell barrier function

Organism: Mus musculus
Source: Mouse Genome Informatics, Mammalian Phenotype annotations of single-gene genotypes

any functional anomaly of the physical barrier found between the blood vessels and the seminiferous tubules of the testes; this barrier between Sertoli cells is composed of  tight junctions, basal ectoplasmic specializations, and desmosome-like junctions

Genes whose perturbation gives this phenotype (3):
- Kpna6 (karyopherin subunit alpha 6): Kpna6<Gt(AJ0609)Wtsi>/Kpna6<Gt(AJ0609)Wtsi> PMID:34473250; Kpna6<tm1Bdr>/Kpna6<tm1Bdr> PMID:34473250
- Mex3b (mex3 RNA binding family member B): Mex3b<tm1.2Mbld>/Mex3b<tm1.2Mbld> PMID:24803656
- Sgms1 (sphingomyelin synthase 1): Sgms1<Gt(E201D11)Wrst>/Sgms1<Gt(E201D11)Wrst> PMID:27788151

Identifier: MP:0020356
Synonyms: abnormal blood-testis barrier function; abnormal BTB function; abnormal SCB function
Parent terms: is a abnormal testis physiology
